Structure: dorsal uterine precursor
Species: Caenorhabditis elegans
Database: WormBase anatomy annotations
Description: Dorsal Uterine precursor cell.
Identifier: WBbt:0006781
Parent terms: is a hermaphrodite-specific; is a blast cell

Genes expressed here (5):
- unc-62 (Homeobox protein unc-62): WBPaper00042262
- sdz-12 (Zinc finger protein sdz-12): WBPaper00035549
- lin-12 (lin-12/Notch intracellular domain): WBPaper00064269
- lnkn-1 (Protein linkin): WBPaper00046064
- cdc-42 (Cell division control protein 42 homolog): WBPaper00049110
